Organism: Rattus norvegicus
Source: Gene Ontology annotations
Aspect: biological process
Evidence codes: ISO sequence orthology; ISS sequence or structural similarity

Genes annotated directly (3):
- Adra1a (adrenoceptor alpha 1A): acts upstream of or within, ISO | involved in, ISS; ISO
- Adra1d (adrenoceptor alpha 1D): acts upstream of or within, ISO
- Drd5 (dopamine receptor D5): acts upstream of or within, ISO

GO term: norepinephrine-epinephrine vasoconstriction involved in regulation of systemic arterial blood pressure
A process that results in a decrease in the diameter of an artery during the norepinephrine-epinephrine response to decreased blood pressure.
Identifier: GO:0001994
Synonyms: noradrenaline-adrenaline vasoconstriction involved in regulation of blood pressure; norepinephrine-epinephrine vasoconstriction during blood pressure regulation
Parent terms: is a vasoconstriction; part of positive regulation of blood pressure by epinephrine-norepinephrine
